Organism: Mus musculus
Source: Enrichr library MGI Mammalian Phenotype Level 4 2024
Set type: genes associated with a phenotype
Resource: http://www.informatics.jax.org/

Genes (23):
- Malrd1 (MAM and LDL receptor class A domain containing 1)
- Pon2 (paraoxonase 2)
- Mogat2 (monoacylglycerol O-acyltransferase 2)
- Prkar2b (protein kinase, cAMP dependent regulatory, type II beta)
- Tlr2 (toll-like receptor 2)
- Nr0b2 (nuclear receptor subfamily 0, group B, member 2)
- Lpin1 (lipin 1)
- Adipor2 (adiponectin receptor 2)
- Soat2 (sterol O-acyltransferase 2)
- Mgat4b (mannoside acetylglucosaminyltransferase 4, isoenzyme B)
- Mttp (microsomal triglyceride transfer protein)
- Ghr (growth hormone receptor)
- Lcat (lecithin cholesterol acyltransferase)
- Apob (apolipoprotein B)
- Apoe (apolipoprotein E)
- Angptl4 (angiopoietin-like 4)
- Angptl3 (angiopoietin-like 3)
- Sec14l2 (SEC14-like lipid binding 2)
- Mir122 (microRNA 122)
- Samd1 (sterile alpha motif domain containing 1)
- Apoa1 (apolipoprotein A-I)
- Gpr82 (G protein-coupled receptor 82)
- Ces1g (carboxylesterase 1G)

Gene list: Decreased Circulating VLDL Cholesterol Level MP:0005146
